GO term: biological_process
Species: Sus scrofa
Database: Gene Ontology annotations
Description: A biological process is the execution of a genetically-encoded biological module or program. It consists of all the steps required to achieve the specific biological objective of the module. A biological process is accomplished by a particular set of molecular functions carried out by specific gene products (or macromolecular complexes), often in a highly regulated manner and in a particular temporal sequence.
Identifier: GO:0008150
Synonyms: biological process; physiological process
Child terms with annotated genes: immune system process (1239); cellular process (14318); viral process (92); reproductive process (628); multicellular organismal process (4307); developmental process (2789); growth (101); locomotion (201); homeostatic process (811); pigmentation (46); biological process involved in interspecies interaction between organisms (796); rhythmic process (93); response to stimulus (6561); localization (3265); biological process involved in intraspecies interaction between organisms (17); biological regulation (10592); detoxification (114)
Aspect: biological process
Further genes annotated only to more specific terms: 17122
Evidence codes: IEA electronic annotation; ND no data

Genes annotated directly (2):
- MIR105-1 (microRNA mir-105-1): involved in, IEA
- MIR105-2 (microRNA mir-105-2): involved in, IEA

Genes annotated directly: involved in, ND (11):
LHFPL2, DENND11, ARMCX2, ITGBL1, TMEM158, I3LI30, F1RM21, VSTM2A, FBXL16, FAM43A, ANGEL1
